Organism: Homo sapiens
Source: LncTarD

Positively regulated targets (2):
- SHCBP1 (SHC binding and spindle associated 1): Glioblastoma, transcriptional regulation, tumorigenesis(+);cell proliferation(+);cell invasion(+); PMID 31427569
- ZIC4 (Zic family zinc finger 4): Glioblastoma, ceRNA(miR-342-3p/miR-485-5p), tumorigenesis(+);cell proliferation(+);cell invasion(+); PMID 31427569

Regulator (lncRNA or gene): Linc-00313
